microRNA set: Highly expressed in Mesenchymal stem cell
Species: Rattus norvegicus
Database: miEAA, Cellular miRNAome Highly expressed mature

microRNAs (6):
rno-miR-143-3p, rno-let-7f-5p, rno-let-7c-5p, rno-miR-21-5p, rno-let-7i-5p, rno-miR-100-5p
